Disease: congenital disorder of glycosylation type IIbb
Species: Mus musculus
Database: Alliance of Genome Resources disease annotations
Description: A congenital disorder of glycosylation type II that is characterized by global developmental delay, severely impaired intellectual development, microcephaly, epilepsy, facial dysmorphism, and variable neurologic findings and that has material basis in homozygous mutation in the COG3 gene on chromosome 13q14.
Identifier: DOID:0051047
Synonyms: CDG2BB; CDG IIbb; CDGIIBB
Parent terms: is a congenital disorder of glycosylation type II; is a autosomal recessive disease
Evidence codes: IEA electronic annotation

Associated genes (1):
- Cog3 (component of oligomeric golgi complex 3): implicated via orthology, IEA based on COG3 (Hsa)
